Disease: arterial tortuosity syndrome
Species: Saccharomyces cerevisiae S288C
Database: Alliance of Genome Resources disease annotations
Description: A connective tissue disease that is characterized by elongation and generalized tortuosity of the major arteries including the aorta.
Identifier: DOID:0050645
Synonyms: arterial tortuosity; ATS; SLC2A10-RELATED CONDITION
Parent terms: is a syndrome; is a connective tissue disease; is a Vascular Malformations; is a Joint Instability; is a Genetic Skin Diseases
Evidence codes: IEA electronic annotation

Associated genes (1):
- MUS81 (Mus81p): implicated via orthology, IEA based on Mus81 (Mmu)
